GO term: phosphopyruvate hydratase activity
Species: Candidozyma auris
Database: Gene Ontology annotations
Description: Catalysis of the reaction: 2-phospho-D-glycerate = phosphoenolpyruvate + H2O.
Identifier: GO:0004634
Synonyms: 2-phospho-D-glycerate-hydrolase activity
Parent terms: is a hydro-lyase activity
Aspect: molecular function
Evidence codes: IEA electronic annotation

Genes annotated directly (1):
- CJI97_000275: enables, IEA
